Organism: Homo sapiens
Source: ChEA3 tissue library, osteoblast
Content: genes co-expressed with the factor in samples of this tissue

Co-expressed genes (300):
MKX, MYL3, INSRR, MFAP4, S100P, TSPAN11, EPHX1, SAMD5, PLPP3, OMD, STON1, NPNT, GAS1, LGR5, CPZ, TSPAN8, PTH1R, HR, PROSER2, FBXL7, PCDHB5, IGFBP5, ELANE, ZIC4, PDGFD,
RBMXP4, ABCA8, RERG, FMOD, MAN1C1, CYBRD1, ECM2, CHRD, RBMS1, COL21A1, ALDH3A2, RP4-816N1.8, OLFML2A, HDAC4, GPR78, ZCCHC24, INS-IGF2, ADCY2, GLI3, RCBTB2, RASGEF1A, TOB1, SLC5A9, TNXB, NANOS1,
AGBL3, MLXIPL, LAPTM4A, ODAD2, CTDSPL, LMBRD1, NID1, SIX2, RP11-1042B17.2, SLC2A12, TCF7L2, ZFTA, CCNI, ECRG4, FGF18, BMS1P3, LAMA2, IL11RA, SAP30L, COL14A1, ANO2, IL3RA, FXYD1, MPPE1, CNR1,
STEAP4, LRRC8D, SLC2A9, WASF3, FAM8A1, GHR, MYLIP, TSPAN3, RP11-96C23.11, SGK2, FGF7, ZIC1, DOK6, NTRK1, ZNF664, ZDHHC14, AMZ2P1, ARHGAP5, TIMP2, GPR20, SULF2, VWA5A, DIRAS2, FAM110B, CILP2,
SKOR1, RNF130, SUSD6, KSR1, PDCD4, PCARE, SETBP1, FGF17, RSPO2, CPO, LEPROT, SEMA3B, SLIT3, KIF28P, CERS6, CEP68, RP11-293D9.2, FGF9, SEMA6C, PTPRA, SIK2, SLC38A4, LRRN4CL, TRABD2B, DCN,
CD302, PLAG1, MAP2K5, RAMP1, ZNF704, IGF1, IMPA2, FOXO1, LINGO1, NSMF, VEGFD, ANGPTL2, ST6GALNAC2, TFAMP1, GTF2IP4, KAZN, TMEM50A, PDE4A, TMOD4, NEO1, SCARA5, NAB1, COQ8B, TRAM1, SLC27A3,
GMNC, BIVM, SGCE, KLHDC2, GNAL, CDC50B, TXNIP, ABCC2, CBX6, AUTS2, NKAIN2, AHCYL1, LAYN, MEGF9, JAKMIP3, HLF, DCST2, PILRA, PLAC9, ASS1, CTDSP2, LTBP4, GLCCI1, PLSCR4, THRA,
SESN3, BTC, CYYR1, CTBP2, TMOD3, LAMB2, ZNF521, MBP, OLFML1, CHPT1, IGFBP4, OBP2A, LRRC56, FLRT3, MGP, MMP7, CD81, OCA2, TLL2, XPNPEP2, WLS, TGM5, ZDHHC3, TUBBP6, CCND3P1,
WASL, RP11-213G2.3, WDSUB1, NIPAL2, THEM5, IGF1R, ZMAT3, TDRD6, RP13-685P2.8, FRMD4B, PDCL3P4, NUMBL, C6orf89, AC007325.2, SCML2P2, EYA4, CACNB2, RCAN2, CASTOR1, OVGP1, ZFP36L2, RNASEL, KLHDC9, RBL2, SYBU,
PLCE1, RHOXF1, HEATR5A, CLEC3B, LDLRAD4, C11orf87, LEPR, RP11-266L9.6, FMO4, C15orf62, COL11A1, ZNF302, RP11-310H4.6, RP11-795F19.5, ACOT12, ARHGAP6, USP25, GAGE10, PCDH12, RNF13, FAAHP1, PGAP1, ARL6IP5, RFTN1, PIWIL4,
SESTD1, FOXP2, PEBP4, SLC47A1, SEMA4A, PALM, SUMO2P15, TNS2, BOC, AOC3, FBXW2, SLC44A1, TOX, KAZALD1, CROT, SLITRK6, CPA1, SNX21, FOXC1, SCCPDH, OR10D1P, COL4A4, IL17D, PRRX1, SESN1,
ABCC5, KLF4, PTGER4, CNTNAP2, TPTE2P1, FHDC1, MDFIC, LAMP5, SLC1A7, ZNF503, AMACR, ADARB1, NCK1, AC132008.1, ACTRT3, AQP3, EFNA5, SSBP2, UBTD2, GPR37, MTNR1B, KCND3, GUCY1B1, TAS2R5, FAT4

Transcription factor: THRB (thyroid hormone receptor beta)
